microRNA set: clathrin-coated pit (GO:0005905)
Species: Homo sapiens
Database: miEAA, GO Annotations indirect mature

microRNAs (526):
hsa-let-7a-3p, hsa-let-7a-5p, hsa-let-7b-3p, hsa-let-7b-5p, hsa-let-7f-1-3p, hsa-let-7f-2-3p, hsa-miR-1-3p, hsa-miR-100-5p, hsa-miR-101-5p, hsa-miR-106a-5p, hsa-miR-106b-5p, hsa-miR-1178-3p, hsa-miR-1183, hsa-miR-1184, hsa-miR-1185-1-3p, hsa-miR-1185-2-3p, hsa-miR-1185-5p, hsa-miR-1205, hsa-miR-1224-3p, hsa-miR-1226-3p, hsa-miR-1227-3p, hsa-miR-1228-3p, hsa-miR-1229-3p, hsa-miR-1229-5p, hsa-miR-124-3p,
hsa-miR-1247-3p, hsa-miR-1249-5p, hsa-miR-1251-3p, hsa-miR-1252-5p, hsa-miR-1256, hsa-miR-125a-5p, hsa-miR-125b-5p, hsa-miR-126-5p, hsa-miR-1260a, hsa-miR-1260b, hsa-miR-1267, hsa-miR-127-5p, hsa-miR-1275, hsa-miR-1277-5p, hsa-miR-128-3p, hsa-miR-1283, hsa-miR-1284, hsa-miR-129-1-3p, hsa-miR-129-2-3p, hsa-miR-129-5p, hsa-miR-1297, hsa-miR-1299, hsa-miR-1301-3p, hsa-miR-1304-3p, hsa-miR-1307-3p,
hsa-miR-130a-3p, hsa-miR-130b-3p, hsa-miR-130b-5p, hsa-miR-132-3p, hsa-miR-1321, hsa-miR-1323, hsa-miR-134-5p, hsa-miR-136-5p, hsa-miR-140-3p, hsa-miR-140-5p, hsa-miR-142-3p, hsa-miR-144-3p, hsa-miR-1468-3p, hsa-miR-146b-3p, hsa-miR-147a, hsa-miR-148a-3p, hsa-miR-148b-3p, hsa-miR-149-3p, hsa-miR-149-5p, hsa-miR-152-3p, hsa-miR-152-5p, hsa-miR-153-3p, hsa-miR-155-5p, hsa-miR-15b-5p, hsa-miR-16-5p,
hsa-miR-17-3p, hsa-miR-17-5p, hsa-miR-181a-2-3p, hsa-miR-181a-5p, hsa-miR-181b-5p, hsa-miR-181c-5p, hsa-miR-181d-3p, hsa-miR-181d-5p, hsa-miR-182-3p, hsa-miR-183-3p, hsa-miR-185-5p, hsa-miR-186-5p, hsa-miR-187-5p, hsa-miR-188-5p, hsa-miR-1908-5p, hsa-miR-190a-3p, hsa-miR-190a-5p, hsa-miR-190b-5p, hsa-miR-1910-5p, hsa-miR-192-5p, hsa-miR-193b-3p, hsa-miR-194-5p, hsa-miR-196b-5p, hsa-miR-197-3p, hsa-miR-197-5p,
hsa-miR-1972, hsa-miR-199a-5p, hsa-miR-19a-3p, hsa-miR-19b-3p, hsa-miR-200a-3p, hsa-miR-200a-5p, hsa-miR-200b-5p, hsa-miR-203b-3p, hsa-miR-204-5p, hsa-miR-205-3p, hsa-miR-205-5p, hsa-miR-20a-5p, hsa-miR-20b-5p, hsa-miR-210-3p, hsa-miR-211-5p, hsa-miR-2116-3p, hsa-miR-2117, hsa-miR-212-3p, hsa-miR-214-3p, hsa-miR-215-5p, hsa-miR-216a-3p, hsa-miR-216b-3p, hsa-miR-218-5p, hsa-miR-22-3p, hsa-miR-221-3p,
hsa-miR-221-5p, hsa-miR-222-3p, hsa-miR-223-5p, hsa-miR-224-5p, hsa-miR-2276-3p, hsa-miR-2277-3p, hsa-miR-2392, hsa-miR-24-3p, hsa-miR-2467-5p, hsa-miR-26a-5p, hsa-miR-26b-3p, hsa-miR-26b-5p, hsa-miR-27a-3p, hsa-miR-27b-3p, hsa-miR-296-3p, hsa-miR-299-5p, hsa-miR-300, hsa-miR-301a-3p, hsa-miR-301b-3p, hsa-miR-302b-5p, hsa-miR-302d-5p, hsa-miR-3065-5p, hsa-miR-3074-5p, hsa-miR-30a-5p, hsa-miR-30b-5p,
hsa-miR-30c-5p, hsa-miR-30d-5p, hsa-miR-30e-5p, hsa-miR-31-5p, hsa-miR-3118, hsa-miR-3121-3p, hsa-miR-3125, hsa-miR-3128, hsa-miR-3129-3p, hsa-miR-3132, hsa-miR-3133, hsa-miR-3136-5p, hsa-miR-3150b-3p, hsa-miR-3152-5p, hsa-miR-3155a, hsa-miR-3155b, hsa-miR-3157-3p, hsa-miR-3158-5p, hsa-miR-3163, hsa-miR-3167, hsa-miR-3173-5p, hsa-miR-3179, hsa-miR-3183, hsa-miR-3185, hsa-miR-3188,
hsa-miR-32-5p, hsa-miR-320a-3p, hsa-miR-324-5p, hsa-miR-329-3p, hsa-miR-331-3p, hsa-miR-335-3p, hsa-miR-335-5p, hsa-miR-338-5p, hsa-miR-33a-3p, hsa-miR-340-5p, hsa-miR-342-3p, hsa-miR-34a-5p, hsa-miR-3605-5p, hsa-miR-3606-3p, hsa-miR-3613-3p, hsa-miR-3617-5p, hsa-miR-362-3p, hsa-miR-3622a-3p, hsa-miR-3622a-5p, hsa-miR-3622b-3p, hsa-miR-3664-3p, hsa-miR-3666, hsa-miR-3674, hsa-miR-3679-3p, hsa-miR-3680-5p,
hsa-miR-3681-3p, hsa-miR-3686, hsa-miR-3691-3p, hsa-miR-374a-5p, hsa-miR-375-3p, hsa-miR-376a-3p, hsa-miR-376a-5p, hsa-miR-377-3p, hsa-miR-381-3p, hsa-miR-382-5p, hsa-miR-3911, hsa-miR-3913-3p, hsa-miR-3916, hsa-miR-3919, hsa-miR-3941, hsa-miR-3942-3p, hsa-miR-3975, hsa-miR-409-3p, hsa-miR-410-3p, hsa-miR-412-3p, hsa-miR-423-3p, hsa-miR-423-5p, hsa-miR-4251, hsa-miR-4252, hsa-miR-4258,
hsa-miR-4262, hsa-miR-4264, hsa-miR-4266, hsa-miR-4272, hsa-miR-4284, hsa-miR-4286, hsa-miR-4295, hsa-miR-4301, hsa-miR-4311, hsa-miR-4317, hsa-miR-4428, hsa-miR-4433a-5p, hsa-miR-4436b-3p, hsa-miR-4439, hsa-miR-4442, hsa-miR-4447, hsa-miR-4452, hsa-miR-4465, hsa-miR-4468, hsa-miR-4470, hsa-miR-4472, hsa-miR-4474-5p, hsa-miR-448, hsa-miR-4482-3p, hsa-miR-4497,
hsa-miR-449b-3p, hsa-miR-450b-5p, hsa-miR-4510, hsa-miR-4513, hsa-miR-4519, hsa-miR-452-3p, hsa-miR-4525, hsa-miR-4533, hsa-miR-4539, hsa-miR-454-3p, hsa-miR-455-3p, hsa-miR-4632-5p, hsa-miR-4638-5p, hsa-miR-4649-3p, hsa-miR-4651, hsa-miR-4652-3p, hsa-miR-4662a-5p, hsa-miR-4663, hsa-miR-4665-5p, hsa-miR-4666a-3p, hsa-miR-4668-3p, hsa-miR-4668-5p, hsa-miR-4670-5p, hsa-miR-4677-3p, hsa-miR-4681,
hsa-miR-4691-3p, hsa-miR-4693-3p, hsa-miR-4695-5p, hsa-miR-4701-5p, hsa-miR-4705, hsa-miR-4706, hsa-miR-4708-3p, hsa-miR-4709-5p, hsa-miR-4717-5p, hsa-miR-4722-3p, hsa-miR-4722-5p, hsa-miR-4723-3p, hsa-miR-4723-5p, hsa-miR-4728-5p, hsa-miR-4733-5p, hsa-miR-4738-3p, hsa-miR-4739, hsa-miR-4740-3p, hsa-miR-4742-3p, hsa-miR-4743-3p, hsa-miR-4747-5p, hsa-miR-4749-5p, hsa-miR-4753-3p, hsa-miR-4756-5p, hsa-miR-4760-3p,
hsa-miR-4760-5p, hsa-miR-4761-3p, hsa-miR-4764-5p, hsa-miR-4768-3p, hsa-miR-4768-5p, hsa-miR-4774-3p, hsa-miR-4775, hsa-miR-4779, hsa-miR-4784, hsa-miR-4786-5p, hsa-miR-4789-3p, hsa-miR-4795-3p, hsa-miR-4795-5p, hsa-miR-4797-3p, hsa-miR-4803, hsa-miR-484, hsa-miR-485-5p, hsa-miR-488-3p, hsa-miR-495-3p, hsa-miR-495-5p, hsa-miR-496, hsa-miR-498-5p, hsa-miR-5003-3p, hsa-miR-5007-3p, hsa-miR-5010-5p,
hsa-miR-5011-5p, hsa-miR-5047, hsa-miR-506-3p, hsa-miR-506-5p, hsa-miR-5088-3p, hsa-miR-5094, hsa-miR-510-3p, hsa-miR-511-3p, hsa-miR-513a-3p, hsa-miR-513c-3p, hsa-miR-518a-5p, hsa-miR-5196-5p, hsa-miR-519a-3p, hsa-miR-519b-3p, hsa-miR-519c-3p, hsa-miR-519d-3p, hsa-miR-520d-5p, hsa-miR-520g-3p, hsa-miR-520h, hsa-miR-524-5p, hsa-miR-526b-3p, hsa-miR-526b-5p, hsa-miR-527, hsa-miR-539-5p, hsa-miR-541-3p,
hsa-miR-542-3p, hsa-miR-548aa, hsa-miR-548ac, hsa-miR-548aj-5p, hsa-miR-548an, hsa-miR-548ap-3p, hsa-miR-548as-3p, hsa-miR-548at-3p, hsa-miR-548aw, hsa-miR-548ay-3p, hsa-miR-548az-5p, hsa-miR-548b-3p, hsa-miR-548bb-3p, hsa-miR-548c-3p, hsa-miR-548d-3p, hsa-miR-548f-5p, hsa-miR-548g-5p, hsa-miR-548h-3p, hsa-miR-548l, hsa-miR-548n, hsa-miR-548o-3p, hsa-miR-548t-3p, hsa-miR-548t-5p, hsa-miR-548x-5p, hsa-miR-548z,
hsa-miR-552-5p, hsa-miR-5571-3p, hsa-miR-5583-5p, hsa-miR-5681a, hsa-miR-5688, hsa-miR-5698, hsa-miR-588, hsa-miR-593-3p, hsa-miR-597-3p, hsa-miR-603, hsa-miR-604, hsa-miR-605-5p, hsa-miR-6070, hsa-miR-6074, hsa-miR-6079, hsa-miR-608, hsa-miR-6083, hsa-miR-6090, hsa-miR-6127, hsa-miR-6128, hsa-miR-6129, hsa-miR-6130, hsa-miR-6133, hsa-miR-615-3p, hsa-miR-6165,
hsa-miR-625-5p, hsa-miR-627-3p, hsa-miR-627-5p, hsa-miR-630, hsa-miR-636, hsa-miR-641, hsa-miR-642a-3p, hsa-miR-642b-3p, hsa-miR-644a, hsa-miR-647, hsa-miR-6509-3p, hsa-miR-651-3p, hsa-miR-6511b-5p, hsa-miR-6513-3p, hsa-miR-6515-3p, hsa-miR-6516-3p, hsa-miR-653-5p, hsa-miR-654-5p, hsa-miR-656-3p, hsa-miR-659-3p, hsa-miR-663a, hsa-miR-665, hsa-miR-6716-5p, hsa-miR-6727-3p, hsa-miR-6729-3p,
hsa-miR-6735-5p, hsa-miR-6736-3p, hsa-miR-6741-3p, hsa-miR-6741-5p, hsa-miR-6742-3p, hsa-miR-6746-5p, hsa-miR-6747-3p, hsa-miR-6748-5p, hsa-miR-6749-3p, hsa-miR-6750-5p, hsa-miR-6754-3p, hsa-miR-6756-5p, hsa-miR-6757-3p, hsa-miR-6757-5p, hsa-miR-6765-3p, hsa-miR-6766-5p, hsa-miR-6769a-5p, hsa-miR-6769b-3p, hsa-miR-6769b-5p, hsa-miR-6771-5p, hsa-miR-6776-5p, hsa-miR-6782-5p, hsa-miR-6785-5p, hsa-miR-6787-5p, hsa-miR-6791-3p,
hsa-miR-6797-5p, hsa-miR-6799-3p, hsa-miR-6809-3p, hsa-miR-6809-5p, hsa-miR-6811-5p, hsa-miR-6818-3p, hsa-miR-6821-3p, hsa-miR-6822-5p, hsa-miR-6825-5p, hsa-miR-6829-3p, hsa-miR-6833-3p, hsa-miR-6836-3p, hsa-miR-6837-3p, hsa-miR-6840-3p, hsa-miR-6845-3p, hsa-miR-6847-3p, hsa-miR-6855-3p, hsa-miR-6856-3p, hsa-miR-6857-3p, hsa-miR-6859-5p, hsa-miR-6864-5p, hsa-miR-6866-3p, hsa-miR-6867-5p, hsa-miR-6869-5p, hsa-miR-6870-5p,
hsa-miR-6875-5p, hsa-miR-6879-5p, hsa-miR-6883-5p, hsa-miR-6884-5p, hsa-miR-6885-3p, hsa-miR-6886-3p, hsa-miR-6890-3p, hsa-miR-6894-5p, hsa-miR-6895-3p, hsa-miR-7-1-3p, hsa-miR-7-2-3p, hsa-miR-7-5p, hsa-miR-7106-5p, hsa-miR-711, hsa-miR-7111-3p, hsa-miR-7111-5p, hsa-miR-7156-3p, hsa-miR-7159-3p, hsa-miR-7160-5p, hsa-miR-744-5p, hsa-miR-7515, hsa-miR-760, hsa-miR-765, hsa-miR-766-5p, hsa-miR-769-5p,
hsa-miR-7704, hsa-miR-7843-5p, hsa-miR-7851-3p, hsa-miR-7976, hsa-miR-802, hsa-miR-8053, hsa-miR-8061, hsa-miR-8068, hsa-miR-8073, hsa-miR-8077, hsa-miR-8485, hsa-miR-874-3p, hsa-miR-875-3p, hsa-miR-876-5p, hsa-miR-877-5p, hsa-miR-889-3p, hsa-miR-9-5p, hsa-miR-924, hsa-miR-92a-2-5p, hsa-miR-92a-3p, hsa-miR-92b-3p, hsa-miR-93-3p, hsa-miR-93-5p, hsa-miR-96-5p, hsa-miR-98-3p,
hsa-miR-98-5p
